Organism: Mus musculus
Source: Alliance of Genome Resources disease annotations
Evidence codes: IEA electronic annotation

Associated genes (1):
- Krt10 (keratin 10): implicated via orthology, IEA based on KRT10 (Hsa)

Disease: epidermolytic hyperkeratosis 2B
An epidermolytic hyperkeratosis that is characterized by generalized erythema, erosions, scaling, and easily breaking blisters that become less frequent later in life, while hyperkeratosis increases that has material basis in homozygous mutation in the KRT10 gene on chromosome 17q21.
Identifier: DOID:0061208
Synonyms: EHK2B; epidermolytic hyperkeratosis 2B, autosomal recessive
Parent terms: is a autosomal recessive disease; is a epidermolytic hyperkeratosis 2
